Organism: Homo sapiens
Source: Gene Ontology annotations
Aspect: cellular component
Evidence codes: IBA biological aspect of ancestor; IEA electronic annotation; ISS sequence or structural similarity

Genes annotated directly (6):
- CCNA2 (cyclin A2): located in, IEA
- METTL23 (methyltransferase 23, arginine): is active in, ISS; IEA
- RIF1 (replication timing regulatory factor 1): located in, IEA
- STPG4 (sperm-tail PG-rich repeat containing 4): is active in, IBA | located in, ISS; IEA
- TBP (TATA-box binding protein): located in, IEA
- TET3 (tet methylcytosine dioxygenase 3): located in, ISS; IEA

Shown not to apply (1):
- DPPA3 (developmental pluripotency associated 3): located in, ISS

GO term: male pronucleus
The pronucleus originating from the spermatozoa that was involved in fertilization.
Identifier: GO:0001940
Parent terms: is a pronucleus
